Auditory Perceptual Disorders
Homo sapiens, Rat Genome Database disease ontology annotations

Acquired or developmental cognitive disorders of AUDITORY PERCEPTION characterized by a reduced ability to perceive information contained in auditory stimuli despite intact auditory pathways. Affected individuals have difficulty with speech perception, sound localization, and comprehending the meaning of inflections of speech.

Identifier: DOID:9002886
Synonyms: Acoustic Perceptual Disorder; Acoustic Perceptual Disorders; Auditory Comprehension Disorder; Auditory Comprehension Disorders; Auditory Inattention; Auditory Inattentions
Parent terms: is a cognitive disorder; is a Perceptual Disorders; is a Central Auditory Diseases
Evidence codes: EXP inferred from experiment

Genes annotated directly (2):
- CHRNA7 (cholinergic receptor nicotinic alpha 7 subunit): EXP from CTD PMID:10578459
- VSX1 (visual system homeobox 1): EXP from CTD PMID:15051220
